Gene list: TG(14:1(9Z)/20:2n6/20:3n6)
Species: Homo sapiens
Database: Harmonizome dataset HMDB Metabolites of Enzymes
Link: http://www.hmdb.ca/metabolites/HMDB48126
Set type: metabolite
Association: protein-metabolite associations by manual literature curation
Measurement: association by literature curation

Genes (34):
PNLIPRP1, APOA5, LPL, APOE, CETP, MTTP, MOGAT2, MOGAT3, APOA1, LIPA, CD36, PNPLA3, APOB, CPT1A, P4HB, DGAT2, LIPG, DGAT1, PLB1, APOA4, PNLIP, CPT1B, SLC27A1, CEL, LIPE,
APOC3, MOGAT1, CES1, PNLIPRP2, LIPF, PNPLA4, LIPC, CPT2, MGLL
